BL2240 (KIAA1429)
Homo sapiens, Harmonizome dataset NURSA Protein Complexes

Set type: protein complex
Association: protein-protein complex associations by identification of protein in complex recovered using IP-MS
Measurement: protein complex by immuno-precipitation followed by mass spectrometry

Genes (47):
- ACTG1 (actin gamma 1)
- CCT2 (chaperonin containing TCP1 subunit 2)
- CEP152 (centrosomal protein 152)
- CKAP5 (cytoskeleton associated protein 5)
- CTNND1 (catenin delta 1)
- DDX3X (DEAD-box helicase 3 X-linked)
- EEF1A1 (eukaryotic translation elongation factor 1 alpha 1)
- EIF4A1 (eukaryotic translation initiation factor 4A1)
- EIF4A3 (eukaryotic translation initiation factor 4A3)
- EIF4G1 (eukaryotic translation initiation factor 4 gamma 1)
- FASN (fatty acid synthase)
- FLNA (filamin A)
- GTF2I (general transcription factor IIi)
- HSP90AA1 (heat shock protein 90 alpha family class A member 1)
- HSP90AB1 (heat shock protein 90 alpha family class B member 1)
- HSPA1B (heat shock protein family A (Hsp70) member 1B)
- HSPA1L (heat shock protein family A (Hsp70) member 1 like)
- HSPA2 (heat shock protein family A (Hsp70) member 2)
- HSPA5 (heat shock protein family A (Hsp70) member 5)
- HSPA6 (heat shock protein family A (Hsp70) member 6)
- HSPA8 (heat shock protein family A (Hsp70) member 8)
- HSPB1 (heat shock protein family B (small) member 1)
- IPO9 (importin 9)
- IQGAP1 (IQ motif containing GTPase activating protein 1)
- KIF23 (kinesin family member 23)
- LMNA (lamin A/C)
- MAD1L1 (mitotic arrest deficient 1 like 1)
- MATR3 (matrin 3)
- MYH11 (myosin heavy chain 11)
- NDRG1 (N-myc downstream regulated 1)
- NIBAN2 (niban apoptosis regulator 2)
- OPRPN (opiorphin prepropeptide)
- PARP1 (poly(ADP-ribose) polymerase 1)
- PCBP2 (poly(rC) binding protein 2)
- PCBP3 (poly(rC) binding protein 3)
- PTBP1 (polypyrimidine tract binding protein 1)
- RBPMS (RNA binding protein, mRNA processing factor)
- RFC2 (replication factor C subunit 2)
- RFC4 (replication factor C subunit 4)
- TANC2 (tetratricopeptide repeat, ankyrin repeat and coiled-coil containing 2)
- TKT (transketolase)
- TTK (TTK protein kinase)
- TUBA1C (tubulin alpha 1c)
- TUBA3E (tubulin alpha 3e)
- TUBB (tubulin beta class I)
- TUBB2A (tubulin beta 2A class IIa)
- TUBB4B (tubulin beta 4B class IVb)
